Organism: Homo sapiens
Source: GenCC gene-disease validity submissions

Genes (1):
- SERPING1 (serpin family G member 1): definitive (autosomal dominant, ClinGen) PMID:2118657 PMID:2723063; strong (autosomal dominant, Labcorp Genetics (formerly Invitae)) PMID:106100 PMID:11112899; strong (semidominant, PanelApp Australia) PMID:29753808 PMID:31517426

Disease: hereditary angioedema with C1Inh deficiency
Identifier: MONDO:0033946
